positive regulation of protein catabolic process
Danio rerio, Gene Ontology annotations

Any process that activates or increases the frequency, rate or extent of the chemical reactions and pathways resulting in the breakdown of a protein by the destruction of the native, active configuration, with or without the hydrolysis of peptide bonds.

Identifier: GO:0045732
Synonyms: positive regulation of cellular protein breakdown; positive regulation of cellular protein catabolic process; positive regulation of cellular protein catabolism; positive regulation of cellular protein degradation; positive regulation of protein breakdown; positive regulation of protein catabolism
Parent terms: is a positive regulation of catabolic process; is a regulation of protein catabolic process; is a positive regulation of protein metabolic process
Regulates: positively regulates protein catabolic process
Child terms with annotated genes: positive regulation of membrane protein ectodomain proteolysis (1); positive regulation of proteasomal protein catabolic process (18); positive regulation of ubiquitin-dependent protein catabolic process (17)
Aspect: biological process
Evidence codes: IBA biological aspect of ancestor; ISS sequence or structural similarity

Genes annotated directly (2):
- gpc3 (glypican 3): involved in, ISS
- asb11 (ankyrin repeat and SOCS box containing 11): involved in, IBA

Further genes annotated to more specific terms (20):
axin1, klhl40b, cdc20, pabir2, adam8b, tmem259, axin2, fzr1b, trib1, rnft2, csnk1da, gsk3ba, dda1, csnk1db, klhl40a, socs5b, fbxw7, gsk3bb, sirt2, ccdc22
